# regulation of neurogenesis

Organism: Xenopus laevis
Source: Gene Ontology annotations
Aspect: biological process
Evidence codes: IEA electronic annotation; IMP mutant phenotype; ISS sequence or structural similarity

Any process that modulates the frequency, rate or extent of neurogenesis, the generation of cells in the nervous system.

Genes annotated directly (4):
- fxr1.L (FMR1 autosomal homolog 1 L homeolog): acts upstream of or within, ISS
- fxr1.S (FMR1 autosomal homolog 1 S homeolog): acts upstream of or within, ISS
- kdm1a.L (lysine (K)-specific demethylase 1A L homeolog): acts upstream of or within, IEA
- pou5f3.2.L (POU class 5 homeobox 3, gene 2 L homeolog): acts upstream of or within, IMP PMID:17950579

Further genes annotated to more specific terms (23):
prtg.L foxg1.L zic2.L pak3.L fgf13.L zic2.S hes2.L tmem98.L cbfa2t2.L rara.S prtg.S foxd3.S serpinf1.L numb.S numbl.L rassf10.L mturn.S rnf10.S jup.S tgfb1.L foxd3.L ventx1.L cdh2.L

Identifier: GO:0050767
Parent terms: is a regulation of nervous system development; is a regulation of cell development
Regulates: regulates neurogenesis
Child terms with annotated genes: regulation of gliogenesis (4); negative regulation of neurogenesis (15); positive regulation of neurogenesis (12)
